long-chain fatty acid catabolic process
Sus scrofa, Gene Ontology annotations

The chemical reactions and pathways resulting in the breakdown of a long-chain fatty acid. A long-chain fatty acid has an aliphatic tail containing 13 to 22 carbons.

Identifier: GO:0042758
Synonyms: long-chain fatty acid breakdown; long-chain fatty acid catabolism; long-chain fatty acid degradation
Parent terms: is a long-chain fatty acid metabolic process; is a fatty acid catabolic process
Aspect: biological process
Evidence codes: IBA biological aspect of ancestor; IEA electronic annotation

Genes annotated directly (4):
- ABCD1 (ATP binding cassette subfamily D member 1): involved in, IEA
- ACADL (acyl-CoA dehydrogenase long chain): involved in, IEA; IBA
- ADTRP (androgen dependent TFPI regulating protein): involved in, IBA; IEA
- GLYATL2 (glycine-N-acyltransferase like 2): involved in, IEA
